GO term: negative regulation of connective tissue replacement involved in inflammatory response wound healing
Species: Sus scrofa
Database: Gene Ontology annotations
Description: Any process that stops, prevents or reduces the frequency, rate or extent of wound healing connective tissue replacement, which may be replaced with fibrotic material, that occurs as part of an inflammatory response.
Identifier: GO:1904597
Synonyms: down regulation of connective tissue replacement involved in inflammatory response wound healing; down-regulation of connective tissue replacement involved in inflammatory response wound healing; downregulation of connective tissue replacement involved in inflammatory response wound healing
Parent terms: is a negative regulation of connective tissue replacement
Regulates: negatively regulates connective tissue replacement involved in inflammatory response wound healing
Aspect: biological process
Evidence codes: IEA electronic annotation

Genes annotated directly (1):
- ABI3BP (ABI family member 3 binding protein): involved in, IEA
